Organism: Homo sapiens
Source: Harmonizome dataset HPO Gene-Disease Associations
Set type: phenotype
Association: gene-phenotype associations by mapping disease genes to disease phenotypes
Measurement: association by data aggregation

Genes (13):
BRAF, DLEC1, EGFR, ERBB2, IRF1, KRAS, MAP3K8, PIK3CA, PPP2R1B, PRKN, RASSF1, SFTPA2, SLC67A1

Set: alveolar cell carcinoma
Adenocarcinoma of the Bronchus. (Human Phenotype Ontology, HP_0006519)
Link: http://compbio.charite.de/hpoweb/showterm?id=HP:0006519
